Organism: Rattus norvegicus
Source: Rat Genome Database disease ontology annotations
Evidence codes: ISO sequence orthology

Genes annotated directly (1):
- Clu (clusterin): ISO PMID:19903339

Disease: nasal cavity adenocarcinoma
A nasal cavity carcinoma that derives from epithelial cells of glandular origin.
Identifier: DOID:4930
Synonyms: adenocarcinoma of nasal cavity; adenocarcinoma of the nasal cavity
Parent terms: is a adenocarcinoma; is a nasal cavity carcinoma
